Organism: Homo sapiens
Source: Enrichr library HuBMAP ASCT plus B augmented w RNAseq Coexpression
Set type: marker genes of a cell type
Resource: https://hubmapconsortium.github.io/ccf-asct-reporter/

Genes (96):
- ACTL6B (actin like 6B)
- ADAMTS19 (ADAM metallopeptidase with thrombospondin type 1 motif 19)
- ADAMTS20 (ADAM metallopeptidase with thrombospondin type 1 motif 20)
- ADGRV1 (adhesion G protein-coupled receptor V1)
- ASTN1 (astrotactin 1)
- CACNA1B (calcium voltage-gated channel subunit alpha1 B)
- CACNG7 (calcium voltage-gated channel auxiliary subunit gamma 7)
- CAMKV (CaM kinase like vesicle associated)
- CASKIN1 (CASK interacting protein 1)
- CCDC177 (coiled-coil domain containing 177)
- CCKBR (cholecystokinin B receptor)
- CELF3 (CUGBP Elav-like family member 3)
- CELF5 (CUGBP Elav-like family member 5)
- CLVS2 (clavesin 2)
- CNTNAP2 (contactin associated protein 2)
- COL26A1 (collagen type XXVI alpha 1 chain)
- CRABP1 (cellular retinoic acid binding protein 1)
- CSPG5 (chondroitin sulfate proteoglycan 5)
- CTNND2 (catenin delta 2)
- ERC2 (ELKS/RAB6-interacting/CAST family member 2)
- FAM120A2P (family with sequence similarity 120A2, pseudogene)
- FBN3 (fibrillin 3)
- GABRA3 (gamma-aminobutyric acid type A receptor subunit alpha3)
- GABRA5 (gamma-aminobutyric acid type A receptor subunit alpha5)
- GABRG1 (gamma-aminobutyric acid type A receptor subunit gamma1)
- GABRG2 (gamma-aminobutyric acid type A receptor subunit gamma2)
- GABRQ (gamma-aminobutyric acid type A receptor subunit theta)
- GAL3ST3 (galactose-3-O-sulfotransferase 3)
- GAP43 (growth associated protein 43)
- GDAP1L1 (ganglioside induced differentiation associated protein 1 like 1)
- GRID2 (glutamate ionotropic receptor delta type subunit 2)
- GRM3 (glutamate metabotropic receptor 3)
- GUCA1A (guanylate cyclase activator 1A)
- HPCA (hippocalcin)
- HRH3 (histamine receptor H3)
- HTR2C (5-hydroxytryptamine receptor 2C)
- IGDCC3 (immunoglobulin superfamily DCC subclass member 3)
- IGLON5 (IgLON family member 5)
- JPH3 (junctophilin 3)
- KCNJ4 (potassium inwardly rectifying channel subfamily J member 4)
- KCNN1 (potassium calcium-activated channel subfamily N member 1)
- KCNQ2 (potassium voltage-gated channel subfamily Q member 2)
- KIF1A (kinesin family member 1A)
- KIF5A (kinesin family member 5A)
- LINGO1 (leucine rich repeat and Ig domain containing 1)
- LRRC3B (leucine rich repeat containing 3B)
- LRRTM1 (leucine rich repeat transmembrane neuronal 1)
- MAGEL2 (MAGE family member L2)
- MAPK4 (mitogen-activated protein kinase 4)
- NCAN (neurocan)
- NKAIN1 (sodium/potassium transporting ATPase interacting 1)
- NRG3 (neuregulin 3)
- NXPH1 (neurexophilin 1)
- OLFM3 (olfactomedin 3)
- PABPC1L2B (poly(A) binding protein cytoplasmic 1 like 2B)
- PAK5 (p21 (RAC1) activated kinase 5)
- PCDH8 (protocadherin 8)
- PDYN (prodynorphin)
- PHF21B (PHD finger protein 21B)
- PLPPR5 (phospholipid phosphatase related 5)
- PNCK (pregnancy up-regulated nonubiquitous CaM kinase)
- PRKCG (protein kinase C gamma)
- PRR36 (proline rich 36)
- PTPN5 (protein tyrosine phosphatase non-receptor type 5)
- RCOR2 (REST corepressor 2)
- RIMS4 (regulating synaptic membrane exocytosis 4)
- RIT2 (Ras like without CAAX 2)
- RND2 (Rho family GTPase 2)
- RTP1 (receptor transporter protein 1)
- SALL3 (spalt like transcription factor 3)
- SCG3 (secretogranin III)
- SH3GL3 (SH3 domain containing GRB2 like 3, endophilin A3)
- SLC7A3 (solute carrier family 7 member 3)
- SLC8A2 (solute carrier family 8 member A2)
- SLITRK1 (SLIT and NTRK like family member 1)
- SNAP91 (synaptosome associated protein 91)
- SNCB (synuclein beta)
- SOX3 (SRY-box transcription factor 3)
- ST8SIA3 (ST8 alpha-N-acetyl-neuraminide alpha-2,8-sialyltransferase 3)
- STXBP5L (syntaxin binding protein 5L)
- SULT4A1 (sulfotransferase family 4A member 1)
- SYT10 (synaptotagmin 10)
- SYT3 (synaptotagmin 3)
- SYT4 (synaptotagmin 4)
- SYT6 (synaptotagmin 6)
- TAC3 (tachykinin precursor 3)
- TACR3 (tachykinin receptor 3)
- TCEAL5 (transcription elongation factor A like 5)
- TMEM151B (transmembrane protein 151B)
- TMEM179 (transmembrane protein 179)
- TMEM59L (transmembrane protein 59 like)
- TUBB2B (tubulin beta 2B class IIb)
- UNC13A (unc-13 homolog A)
- UNC5D (unc-5 netrin receptor D)
- ZDHHC22 (zDHHC palmitoyltransferase 22)
- ZIC3 (Zic family zinc finger 3)

Set: Inh L1-3 Vip Cbln1 (id:287)
